Organism: Homo sapiens
Source: Harmonizome dataset GO Biological Process Annotations 2015
Set type: biological process

Genes (28):
ASPA, CTNNB1, CXCR4, DICER1, DLX1, DLX2, DRD3, DUSP10, GSX2, HDAC2, HES1, HES5, ID2, ID4, LINGO1, NF1, NKX2-2, NOTCH1, OLIG2, PPARG, SHH, TCF7L2, TENM4, TLR2, TNFRSF21,
TP73, WDR1, ZNF488

Gene list: regulation of oligodendrocyte differentiation
Any process that modulates the frequency, rate or extent of oligodendrocyte differentiation. (Gene Ontology, GO_0048713)
Link: http://amigo.geneontology.org/amigo/term/GO:0048713
